Relations of Homo sapiens RS1 in curated interaction databases, through Pathway Commons

RS1 interacts with ATP1A3 (IntAct) [PMID 17804407]; ATP1B2 (IntAct) [PMID 17804407]; CALM1 (BioGRID) [PMID 19765263]; CALM2 (BioGRID) [PMID 19765263]; CALM3 (BioGRID) [PMID 19765263]; CASP4 (BioGRID) [PMID 19765263]; SARM1 (IntAct) [PMID 17804407].